Phenotype: protein stabilization variant
Species: Caenorhabditis elegans
Database: WormBase phenotype annotations
Description: Any variation in the ability of a protein to resist disintegration via chemical or physical modifications compared to control.
Identifier: WBPhenotype:0001806
Parent terms: is a protein metabolism variant

Genes whose perturbation gives this phenotype (8):
- akt-1 (Serine/threonine-protein kinase akt-1): (allele) WBPaper00029085
- alg-2 (Protein argonaute-1): (RNAi) WBPaper00061892
- cnx-1 (Calnexin): (allele) WBPaper00041076
- cup-2 (Derlin-1): (allele) WBPaper00041076
- osm-11 (Notch ligand osm-11): (allele) WBPaper00041076
- osm-7 (uncharacterized protein): (allele) WBPaper00041076
- rnf-5 (E3 ubiquitin ligase rnf-5;RING finger protein 5;RING-type E3 ubiquitin transferase): (allele) WBPaper00041076
- ZK632.18 (ncRNA): (allele) WBPaper00041076
